Phenotype: abnormal RNA level oscillation during mitotic cell cycle
Species: Schizosaccharomyces pombe
Database: PomBase single-locus phenotype annotations
Description: A gene expression phenotype in which RNA levels that normally vary over the course of the mitotic cell cycle do not vary, or change in a pattern different from normal. Total RNA or a specific RNA, such as the mRNA transcribed from a gene of interest, may be affected.
Identifier: FYPO:0004988
Synonyms: abnormal periodic expression of RNA during mitotic cell cycle; abnormal RNA level fluctuation during mitotic cell cycle; abnormal transcript level oscillation during mitotic cell cycle
Parent terms: is a gene expression regulation phenotype during vegetative growth; is a abnormal gene expression
Child terms with annotated genes: abolished histone RNA level oscillation during mitotic cell cycle (1)

Genes whose perturbation gives this phenotype (7):
- fkh2 (DNA-binding forkhead transcription factor Fkh2): fkh2delta (deletion, microscopy) PMID:15302827; fkh2delta (deletion, transcript expression level) PMID:15509866
- hrp3 (CHD family chromatin remodeller Hrp3): hrp3delta (deletion, transcript expression level) PMID:22990236
- mid1 (anillin-related medial ring protein Mid1): mid1delta (deletion, transcript expression level) PMID:21098635
- nrm1 (protein nrm1): nrm1delta (deletion, quantitative PCR) PMID:17936710
- res1 (MBF transcription factor complex subunit Res1): res1-S130A (amino_acid_mutation, Overexpression, transcript expression level) PMID:11781565; res1delta (deletion, transcript expression level) PMID:9303312; res1+ (wild_type, Overexpression, transcript expression level) PMID:9303312
- res2 (MBF transcription factor complex subunit Res2): res2delta (deletion, transcript expression level) PMID:9303312
- sep1 (DNA-binding forkhead transcription factor Sep1): sep1delta (deletion, transcript expression level) PMID:15509866

Further genes annotated to more specific terms (1):
- ams2 (GATA-type transcription factor Ams2)
